# DLX4 (distal-less homeobox 4)

Organism: Homo sapiens
Source: TransmiR v3, ChIP-seq

Level 1: binding at a predicted promoter (1):
hsa-mir-12136

Level 2: binding at a promoter supported by high-throughput data (1):
hsa-mir-612
